# SOX10 (SRY-box transcription factor 10)

Organism: Homo sapiens
Source: GTRD 20.06
Method: at least one ChIP-seq meta-cluster of the factor in the promoter, -1000 to +100 bp from the transcription start site

Bound genes (355):
AADACP1 UBE2Z ANKRD28 MIR3142HG GPR107 Metazoa_SRP LINC00862 HDAC4 ENSG00000259380 LAMB3 COL9A1 KANK1 CLIP4 PDXP GAS2L3 SOX6 ENSG00000279434 GEMIN8 AP3M2 NMRAL2P PPP2R2B ZNF24 ENSG00000259545 FADS2 SPATS2
ZFYVE19 CFLAR-AS1 CERK PSMA5 LINC01554 GORAB-AS1 TMPRSS5 GJB1 SPEF2 ENSG00000244619 CLDN22 SCML4 RPL35AP26 RNVU1-34 MMP8 AL161896.1 TPM4 ENSG00000216624 LIMCH1 IFT81 CDK2 AL117335.1 SLC12A8 STX6 MUTYH
SLC22A23 RNU4-18P LINC01802 CD96 CAPN3 PCBP1-AS1 CRPP1 ENSG00000224933 CLDN20 EEIG1 GRAP2 NT5DC3 RGS20 LOC105371773 ARPC1A ENSG00000250961 DCT LRP2BP RPS4XP14 VMP1 LINC03122 COMT ENSG00000249378 CYP27A1 PACRG-AS3
ENSG00000231100 BIN3 ZNF664 SMC6 DHX29 ENSG00000220412 AP001596.1 EXOSC4 PLPPR1 AP001172.1 NELFCD FOXO3 ENSG00000176124 USP17L24 ENSG00000214900 ENSG00000226972 FARP2 LINC03057 DTHD1 AC090692.1 AC026470.2 MRTFA TRIM51 ENSG00000177337 CFAP61
NUP214 TMEM67 ADAM12 LINC00639 LINC03048 SLAIN1 NFIA AC022784.6 NRP2 SEPTIN9 LINC01531 EIF3E MBNL1 DGLUCY CTTNBP2 LHFPL3-AS1 ENSG00000215905 PLEKHA7 DAB2 TBXAS1 MIR3116-1 SASH1 ENSG00000245552 PLCH1-AS1 FBXO7
MIR759 AC025465.1 R3HDML-AS1 ENSG00000230731 ZHX3 MED15 KIF23 TMPRSS7 MARK2 SMYD1 UBA6-DT ENSG00000227945 TTLL4 ENSG00000224887 AL137027.1 RUBCNL SLC16A4 RN7SL50P SLC38A9 ENSG00000186448 KCNAB1 RNU6-1 AC109322.1 LSAMP KDM3A
MFSD11 ANK3 MIR4780 LINC03002 DROSHA SIRAL2 ENSG00000234964 PLEKHB1 ECHDC1 ACSS1 RDH11 ACADSB MTMR12 FOXP1 ENSG00000253379 ENSG00000279544 ST3GAL6 AKAP7 AC019254.2 SORBS2-AS1 AL353699.1 AC105398.1 TMED10 C5orf22 NTN4
ENSG00000183674 SEPTIN8 OARD1 AC019197.1 SNRPFP3 ATOH8 RAB7B AL137220.1 MIR802 HP1BP3 GPRC5D-AS1 CHI3L2 RNY3P11 ST3GAL4 SMCR2 AL031663.3 LRRFIP2 NUDT6 TGFBRAP1 IFT80 CSRP2 NLRC5 FUBP1 FAM167A-AS1 MAD1L1
KIF25 BCL2L13 PHACTR4 TMX4 RPS27P22 AL391497.1 CNEP1R1 ERBB3 SLC38A2 MYL10 USP32 SPATA20 GAS7 LINC01549 RFX4 NEDD9 DOCK7 SNORA80A PLCH1 RNF144A TRAK1 ENSG00000250156 ATM LINC01619 C3orf49
ALDH9A1 H1-9P TMEM139 SOX5 AC108136.1 COPB2 PI16 AL136298.1 FGD4 ENSG00000251396 MAPRE2 ANO2 OR7A5 ZFP30 DIO2 USP54 LINC02613 OPHN1 SH3KBP1 TRPS1 KIFC3 ADAMTSL3 MITF AL603840.1 OTUD3
PACSIN2 AL392172.1 AP003100.1 ENSG00000256347 CTNNA1 SLCO4A1-AS1 IGF1R MCC TNKS MTUS1 TLR6 ENSG00000254886 ZNF608 RPL41 CDK2AP1 AC004083.1 BBS5 ATP6V0A4 ZC3H7A ENSG00000232493 PLEKHH1 EGLN3 ISG20 MMACHC MIA
RHOJ USP28 ENSG00000250529 CEP97 ENSG00000214812 TRPC6P5 FEN1 AL136376.1 INTS13 RECQL5 H3C6 ENSG00000253552 LINC00466 ZNF781 OC90 CCSER2 ENSG00000243495 PRKCH PRRC2B MGAM2 AKAP12 NFIA-AS2 AL139383.1 PBRM1 MIR570
RNF145 SDHAP2 NEK9 GIPC1 RPSAP65 OR4A9P BCAN-AS2 DLC1 WRN ENSG00000253879 SDHC SELENOT ENSG00000262001 LINC00052 CDC42EP1 CP INPP4B ENSG00000234476 CDH19 NWD1 OR10B1P AL023584.2 CDIP1 HCCAT5 RHOBTB3
LINC00427 LINC01291 ENSG00000243584 QPCT NDE1 ENSG00000280240 TRAF3IP2 SMC4 PI4KB LAMA4 LINC03109 AC079414.3 SPTBN1 TMEM246-AS1 LOC124900192 CD300LD-AS1 ENSG00000248461 TRAPPC12 AMOTL2 AC013762.1 LOC730338 PDE4B CCDC13-AS1 SLCO4A1 DGKI
PGK1 SORL1 ADD1 RNF216 AKAP19
